Organism: Canis lupus familiaris
Source: Gene Ontology annotations
Aspect: molecular function
Evidence codes: IBA biological aspect of ancestor; IEA electronic annotation

Genes annotated directly (1):
- PDGFRA: enables, IEA; IBA

GO term: platelet-derived growth factor alpha-receptor activity
Combining with platelet-derived growth factor isoform PDGF-AA, PDGF-BB or PDGF-AB to initiate a change in cell activity.
Identifier: GO:0005018
Synonyms: alphaPDGF receptor activity; PDGF alpha-receptor activity
Parent terms: is a platelet-derived growth factor receptor activity
